GO Biological Process 2026
Organism: Homo sapiens
Source: Enrichr
Each entry lists genes annotated to a Gene Ontology biological process.

AFG3L2, MCUB, PSEN2, SPG7, UCP2, VDAC1 (Regulation of Calcium Import Into the Mitochondrion (GO:0110097))
NLGN2, NRXN1, NRXN2, NRXN3, ZDHHC12 (Gephyrin Clustering Involved in Postsynaptic Density Assembly (GO:0097116))
EZR, FGFR2, MSN, NHERF1, TGFB1, TGFB2, TGFB3 (Gland Morphogenesis (GO:0022612))
FOXJ1, IQGAP1, JAG1, MAGI2, MYO1E, NPHS1, PODXL (Glomerular Epithelial Cell Development (GO:0072310))
ANGPT1, ANGPT2, CD34, OSR1, PECAM1, TEK (Glomerulus Vasculature Development (GO:0072012))
CACNA1H, CYP11A1, CYP11B1, CYP11B2, CYP17A1, CYP21A2, SERPINA6, STAR (Glucocorticoid Biosynthetic Process (GO:0006704))
AQP1, DCANP1, FGF10, NEUROG1, OPRK1, PPP3CA, TIFAB (Regulation of Saliva Secretion (GO:0046877))
SLC17A3, SLC37A1, SLC37A2, SLC37A3, SLC37A4 (Glucose-6-phosphate Transport (GO:0015760))
ABHD10, UGT1A1, UGT1A10, UGT1A4, UGT1A6 (Glucuronate Metabolic Process (GO:0019585))
FAM3A, PLA2G5, SPI1, TRIM62, USP15 (Regulation of Antifungal Innate Immune Response (GO:1905034))
BEST1, GIPC1, GJA1, KCNK1, KCNK2 (Glutamate Secretion (GO:0014047))
GCLC, GCLM, GGT1, GSS, HAGH, MGST2 (Glutathione Biosynthetic Process (GO:0006750))
CHAC1, CHAC2, DPEP1, GGT1, GGT5, GGT7, OPLAH (Glutathione Catabolic Process (GO:0006751))
ABCC1, ABCC5, MGST1, NHERF1, SLC13A3 (Glutathione Transport (GO:0034635))
GLYCTK, RPE, RPEL1, RPIA, SHPK, TALDO1, TKT, TPI1 (Glyceraldehyde-3-phosphate Metabolic Process (GO:0019682))
AGPS, DHRS7B, FAR1, GNPAT, PEDS1, PEX7, SELENOI (Glycerol Ether Biosynthetic Process (GO:0046504))
PAFAH1B1, PAFAH1B2, PAFAH1B3, PLA2G10, PLA2G7 (Glycerol Ether Catabolic Process (GO:0044269))
AQP1, AQP10, AQP11, AQP2, AQP3, AQP7, AQP7B, AQP9 (Glycerol Transmembrane Transport (GO:0015793))
GK, GK2, GK3, GK5, GPAT2, GPD1, GPD2 (Glycerol-3-phosphate Metabolic Process (GO:0006072))
AGXT, AGXT2, AMT, BAAT, GLDC, GLYAT, SHMT1, SHMT2 (Glycine Metabolic Process (GO:0006544))
JMJD4, JMJD6, JMJD7, P3H3, P3H4, VIPAS39, VPS33B (Peptidyl-lysine Hydroxylation (GO:0017185))
FUCA1, FUCA2, GBA2, GBA3, GLA, NAGA (Glycoside Catabolic Process (GO:0016139))
LCMT2, TYW1, TYW1B, TYW2, TYW3, TYW5 (Glycosyl Compound Biosynthetic Process (GO:1901659))
FUCA1, FUCA2, GBA2, GBA3, GLA, NAGA (Glycosyl Compound Catabolic Process (GO:1901658))
GALC, GBA1, GBA2, GBA3, GLA, LCT (Glycosylceramide Catabolic Process (GO:0046477))
ADCY8, AGER, MLXIPL, NKX6-1, PDX1, USF1, USF2 (Hexose Mediated Signaling (GO:0009757))
CDK1, GBF1, GOLGA2, PLK3, STX5, VRK1 (Golgi Disassembly (GO:0090166))
PDCD10, STK25, VCPIP1, VPS13B, YWHAZ (Golgi Reassembly (GO:0090168))
ARFGAP2, ARFGAP3, GBF1, TMED10, TMED2, TMED9 (Golgi Transport Vesicle Coating (GO:0048200))
CEACAM1, CSF3, HAX1, HCLS1, JAGN1 (Granulocyte Colony-Stimulating Factor Signaling Pathway (GO:0038158))
CDK16, GHRH, GHRL, GHSR, RAB1A (Growth Hormone Secretion (GO:0030252))
ABCA2, ORMDL1, ORMDL2, ORMDL3, SPHK1 (Negative Regulation of Sphingolipid Biosynthetic Process (GO:0090155))
CTNNB1, ERCC2, ERCC3, MYO6, PITX2, SPINK5, USH1C, USH2A (Hair Cell Differentiation (GO:0035315))
BMP4, FOXH1, ISL1, LRP2, MEF2C, MESP1 (Heart Field Specification (GO:0003128))
BMP2, BMP4, DKK1, GATA5, MESP1, POU5F1, ROBO1, ROBO2 (Heart Induction (GO:0003129))
ADGRG6, BMP10, FKBP1A, HEY1, RBP4, TEK, TGFBR3 (Heart Trabecula Formation (GO:0060347))
HSBP1, HSBP1L1, HSPA1A, HSPA1B, HSPA6, RBBP7 (Heat Acclimation (GO:0010286))
CCN3, OCIAD1, OCIAD2, SEPTIN4, UBAP2L (Hematopoietic Stem Cell Homeostasis (GO:0061484))
ENPP7, PLA2G6, PRKCD, SIRT3, SPHK2 (Positive Regulation of Sphingolipid Biosynthetic Process (GO:0090154))
ABCB6, ABCC5, FLVCR1, FLVCR2, HPX, SLC48A1 (Heme Transport (GO:0015886))
